ZNF57 (zinc finger protein 57)
Homo sapiens, ChEA3 tissue library, liver

Content: genes co-expressed with the factor in samples of this tissue

Co-expressed genes (300):
CHRNA5 FAM86EP RP11-260N14.1 FAM86C1P UCHL3 OVCA2 RPS4XP16 TMEM102 RAB3A ZNF883 SENP8 KRT4 RP11-727A23.1 AC129778.2 RPL13AP25 RIOX1 RPL13AP7 RPL23AP65 RP11-262H14.11 WASHC2EP RPL23AP1 AC093724.2 PIGBOS1 CENPBD1P RPL23AP57
RPL23AP53 SYNJ2BP-COX16 PAX9 SNUPN RP11-264F23.1 RP11-553K23.2 RP11-204M4.2 HNRNPCP2 CHMP4A RP11-74C1.2 CCNQ SLC30A5 MRPL36 RP11-96L14.7 AC025335.1 PRIM2 SERGEF RPL23AP51 RP11-475I24.9 RPL23AP87 RP1-37E16.12 GCSHP3 MED6 SHQ1 VMA12
AP002884.2 C6orf47 RP11-145E5.5 DUXAP7 FXYD6-FXYD2 SPTLC1P1 TSTD3P CLDN34 SIGLEC22P SRP54-AS1 SVOP LMAN1L BRI3BP RPS9P1 ENPP7P4 OAZ3 NUS1P2 CATSPERZ AC007283.4 SPNS1 RP11-343C2.9 OR6E1P RP11-309L24.4 GPR79P FAM86HP
RP11-402G3.3 AC092835.2 GJA9 ERICH2 RPL13AP6 TPTE2P5 GPN1 XXBAC-BPG181B23.6 TEX12 PPP1R2 ABHD16A NOL12 AC018735.1 IMPA1P1 RP11-702H23.2 MRPL35P3 BMS1P3 RPL13P6 RP11-403I13.4 PFN1P6 RPL23AP18 C11orf97 PCBP2P1 PFN1P3 EXO5
BMS1P4 SMURF2P1 KRT8P46 RP11-407P15.1 SLC25A51 LINC00674 RP11-55J15.2 TSGA13 C3orf80 TMEM238L HMGN2P27 POLDIP2 ZNF969P RP11-211N8.3 KIAA0040 RP11-25H11.1 OR5AK1P RP11-43F13.1 SCAMP1 FAM25A NCOR1P1 HCG22 AC005779.2 C1QTNF9B SPINK7
AC007228.8 AC092798.2 BMS1P21 ST3GAL1P1 SUGT1P3 RP11-369J21.13 FAM238A RP11-343C2.7 MRPS31P4 ERICH6 H3P4 RP11-84A14.6 MUC22 EMG1 MGAT2 RP11-23J9.6 ULK4P2 BP-2171C21.2 GLUD1P3 RP11-903H12.5 MIPEPP3 STRIP1 RP11-403I13.9 HSFY2 SCGB1A1
RP11-212P7.1 ST13P5 CTD-2547E10.6 PPP1R2P2 XX-FW81066F1.2 RP11-100G15.12 FBP2 UBE2Q2P2 PTCHD3P1 RP11-157L3.6 ALG10 RP11-15B24.3 RP11-128B16.5 DUXAP8 CCDC196 RP5-937E21.8 TMEM191C CCDC179 CLCA4 RP11-1221G12.2 PSMB3P2 UBXN8 ADIPOQ FAM91A3P VPS11
NDUFV2P1 ANKRD7 PSPC1P1 CTD-2285G11.1 GLUD1P6 OFD1P6Y RNF2P1 RPS21P4 RP11-382B18.5 TSSK1B RP11-77K12.5 IDI2 CD99P1 AC007389.1 YTHDF3 RP11-574E24.3 CALML3 RP11-342A23.1 RP11-236F9.2 H3-7 UBE2L2 RP3-465N24.5 MRPS2 OR5AK2 RP11-104G3.2
SAA2-SAA4 CTD-2666L21.1 RP13-210D15.4 AC213203.1 RP11-885B4.2 FAM91A1 RP11-741G21.1 PGBD4P3 RP11-214K3.25 RP11-123K3.4 RPL23AP34 CEP164P1 FADS2B GNRHR BMS1P7 RP11-456N14.6 LRRC77P RP11-295H24.3 RPL23AP52 TRIM26BP AC243587.1 HMGN2P5 HNRNPA1P7 API5P2 CTD-2313N18.7
SLC6A21P RP11-508N22.9 AC018804.6 RP11-73B2.6 MRPS31P5 RP11-274B21.13 PFN1P4 CLCP1 RP11-505K9.4 RPSAP41 OR6M3P MED28P7 DEFB109D ZNF705EP LA16C-306E5.2 IFITM4P DCP1A SLC68A1 RP11-303G3.6 ATCAY RP11-96C23.11 HMGN2P38 RP11-64D22.5 RP4-614O4.11 DNAAF4
RPS10P16 RP11-346J10.2 AL365273.1 HNRNPA1P62 CFAP99 WASHC2FP ZP3RP CCPG1 RP11-10G12.2 ESRRAP2 ASB15 CCDC150P1 RP11-98L12.2 RP11-605P22.1 RP11-464D20.2 RP11-763B22.3 RP11-6B6.3 PTMAP4 FAM238B AC010642.2 FAM25BP RP11-478C6.2 RP11-1281K21.2 RP3-454G6.2 THTPA
SMIM2 ADRB3 CTC-312O10.2 CCL27 FKBP4 C5orf67 PMM2 RP11-330M2.4 ZNF705A CWC15 RP11-69H7.2 RBBP4P2 DEFB109B MRPS6P2 CSNK2A3 RP11-697N18.3 TMEM231 AC023908.1 CH17-478G19.2 KRT18P7 COX7BP2 MT1CP MOCS3 RP11-322E11.6 PKD1L3
